Organism: Xenopus tropicalis
Source: Gene Ontology annotations
Aspect: molecular function
Evidence codes: IBA biological aspect of ancestor; IEA electronic annotation

Genes annotated directly (1):
- tpmt: enables, IEA; IBA

GO term: thiopurine S-methyltransferase activity
Catalysis of the reaction: S-adenosyl-L-methionine + a thiopurine = S-adenosyl-L-homocysteine + a thiopurine S-methylether.
Identifier: GO:0008119
Parent terms: is a S-methyltransferase activity; is a S-adenosylmethionine-dependent methyltransferase activity
